Organism: Homo sapiens
Source: ChEA3 tissue library, fibroblast
Content: genes co-expressed with the factor in samples of this tissue

Co-expressed genes (300):
RP11-341N2.5, PPATP1, RPL31P12, SYCE1L, NUDT17, NELFA, RP11-90H3.1, PCSK2, FAM229A, INSL4, RPL34P31, ZNF791, ELMOD1, PRDM7, HMGXB3, FBXO16, MCM8, SIPA1L2, CTD-2651B20.5, ACAP3, HPS1, CES4A, SMIM31, TECPR1, ARID4A,
TNFRSF1B, RNF212, CTRC, AC026248.1, RPL10P5, ZDHHC4, RP11-1016B18.1, ATF7IP2, FBXO25, AKT1S1, XDH, GRIN3B, SIM2, FAM27D1, TFAP4, OTUD5, RFX4, RGS10, VASP, PPP1R12C, POLL, BASP1, TRHDE, AF111168.1, KIAA2013,
ADPRS, SNX19, ZNF598, PRPF4, IGHVII-28-2, FLT3LG, ZNRF1, CHST12, TTPA, FNBP1P1, RNF187, RXRA, FAM43A, MAP1LC3C, ANKRD13C, ZNF114, TLE5, COX7C, RHOF, NISCH, ANAPC16, PDE7B, LRCH4, RP11-864N7.2, RTN4,
SIK2, ZNF428, GTF2IP1, FAM234A, ENY2, CEP68, RP11-497H16.7, UBN1, BNIPL, ILDR1, FKTN, LEKR1, MS4A10, RSPH9, EIF2AK1, TADA3, ZNF316, FKBP10, CACNA1G, RGS11, CABP7, ZNF362, PCDHA5, FLJ42102, ALDH3B1,
NUCB1, PLXNA3, BBIP1, MAGED1, CHPF2, SLC38A10, ZCCHC24, REEP2, MIB2, ZNF358, MAN2B2, MRC2, TBC1D22A, CDHR4, TNFRSF14, UBXN6, ATG13, EMILIN1, ARHGEF25, PLXNB2, CCDC8, EVA1B, RP11-157L3.11, LRP10, NFATC4,
LAMB2, ZNF90, CERCAM, OSBPL5, MGAT1, SDF4, TNK2, COL16A1, CTIF, CHPF, NEK9, SLC66A2, JDP2, ABCA2, MAN2B1, CYB5R3, PBXIP1, SLC25A20, CALCOCO1, CUL7, C6orf89, CNOT12, ZER1, AP2A1, SLC12A4,
AC000095.12, GNAI2, ST6GALNAC6, PIP5K1C, ABHD17A, EPN2, CRTAP, CUEDC1, LOXL1, LAMP1, ADGRA2, RPL34, CDKN1C, CD151, MEGF8, MIMS2, DMPK, LINC02693, C8orf82, DNAJB2, WDTC1, RAB11FIP3, CD99L2, AKT2, CSNK1G1,
CTDSP1, MAN1B1, PLXND1, MXRA8, STX16, GNA11, RFFL, CYP4F8, PLEKHO2, ZC3H7B, KCTD11, NAGLU, CORO1B, FBXW5, FBLN2, GPSM1, TBC1D2B, GPC1, SOX6, SEZ6L2, TMEM240, CD81, ZBTB47, PTK7, AL136097.1,
GDPD1, LZTS2, BRF1, DBN1, LEMD2, LRP1, PPP6R2, RPS6KA2, TNS2, TMEM129, ZBTB22, NDST1, HECW1, NUMA1, TOMM7, MAPK8IP3, TSPAN9, TRAF7, COPZ2, LTBP3, EFEMP2, TNRC18, GALNT2, PLXNA1, LDB1,
SLC2A5, BTBD2, RP11-958N24.1, PAG1, RRBP1, SCYL1, TRIOBP, PKD1, SH3GLB2, RPS9, CSNK1G2, DBR1, RALGDS, MICAL1, HLA-DPB1, SNX33, GRINA, NUMBL, ABL1, MGMT, PINK1, PLCD3, TRAF5, PHLDA3, USP20,
LRP3, INAVA, POFUT2, RETSAT, SBNO2, H6PD, GIPC1, HSPG2, VASN, C6orf47, MBTPS1, CYFIP1, SEC14L6, ZBTB7A, TRPM1, DPP7, TCF25, MSRB2, LRRC37A17P, TMEM98, SHB, EML3, FMOD, ATP8B2, ERGIC1,
EXOC7, MGAT4B, FKBP8, GAA, CCDC80, TNFRSF1A, NRBP2, WIPI2, PPP1R9B, METRNL, B3GNT9, CES2, THY1, SMPD1, CAPNS1, TSPAN4, ADAMTS10, CIRBP, EPHX1, ARHGEF2, VPS51, NPEPL1, ARAP1, PLEKHM2, SIX5

Transcription factor: MXD4 (MAX dimerization protein 4)
